Disease: cystic renal dysplasia
Species: Mus musculus
Database: Alliance of Genome Resources disease annotations
Description: A cystic kidney disease characterized by nonsyndromic diffuse cystic dysplasia of the kidneys that has material basis in heterozygous mutation in the BICC1 gene on chromosome 10q21.1. The same mutation maybe found in unaffected parents suggesting incomplete penetrance of the disorder or that additional environmental factors are required for development of the disorder.
Identifier: DOID:0111682
Synonyms: BICC1-RELATED CONDITION; CYSRD; diffuse cystic renal dysplasia; susceptibility to cystic renal dysplasia
Parent terms: is a autosomal dominant disease; is a cystic kidney disease
Evidence codes: IEA electronic annotation

Associated genes (1):
- Bicc1 (BicC family RNA binding protein 1): implicated via orthology, IEA based on BICC1 (Hsa)
